# 16872506-SuppTable1

Organism: Homo sapiens
Source: Harmonizome dataset GeneSigDB Published Gene Signatures
Set type: PubMedID
Association: gene-PubMedID associations by PubMedID of publication reporting gene signature
Measurement: association by data aggregation

Genes (1544):
TPI1, SLC7A8, DNAJC7, PHB2, GTF2IRD1, SREBF1, ACOX2, PDHB, ATXN2L, PPP6R1, CDC42SE1, MAP1S, YY1AP1, SPINT1, TBC1D3F, VHL, DHRS7, DKC1, APP, CDK9, SRSF1, ATP1A1, DDX41, TRMT1L, CARS1,
RAB11A, PRORP, MGME1, VPS45, ZFAND3, MCM5, DDX42, DDB1, IQGAP2, RPL18A, PRDX2, HSPA8, CD81, CCDC22, PA2G4, NR4A1, H2AX, MAP2K1, C11orf68, CTSB, ALG3, RSL24D1, ZDHHC20, SRI, PAF1,
YWHAB, ZEB1, GGCT, HSD17B12, RNF34, GRN, APLP2, ITGB1, APRT, RPL5, SERPINH1, PPP2R1B, C12orf57, TPT1, MBD1, GM2A, ADTRP, UXT, EMC4, DPYSL3, UBA2, PKM, LRRC59, COMMD4, SDC1,
ARHGEF1, CRIP2, PMEPA1, CLDN4, SLC25A3, ARPC3, TM9SF3, ACIN1, NOP2, PCCA, RPL4, NPM1, PROM1, HSPH1, RSRP1, NOP56, ILF3, TESK1, PGK1, SNRPE, GAR1, CAMK2N1, ATP5MJ, SPSB3, MTMR3,
HDGF, CSNK2B, OAZ1, PSMB4, GOLGA5, CTR9, MRPL42, FABP4, TMEM50A, DDX24, SON, CDKN1A, RPA1, KCTD17, SPATS2L, RPS3A, CBX3, CDC42BPB, CST3, LRRFIP2, NUDT16, PRPSAP1, CDK2AP1, SMO, HIGD2A,
BTG2, GPX4, GIT2, HDAC1, DHRS3, RPL11, NCOA3, ECT2, WEE1, TXNL1, RPL8, ATP5F1A, DARS1, ST14, CAMKK1, GPX1, SET, ZDHHC3, ASF1A, ARL6IP1, MTR, SUGT1, CPNE1, PIK3CD, RUVBL2,
UBLCP1, ARHGDIA, AKT1, LRFN3, HNRNPH3, RNF7, PPID, GNPAT, TMEM123, CALM1, NUPR1, VDAC3, EIF5A, PRSS8, GSS, AHCY, HARS2, ATF4, STOML2, FCGRT, GPRC5C, RRP1, RDH14, PIGC, TUSC3,
ATP5PO, BCLAF1, TRIR, PHAX, SUPT6H, TAGLN2, ITPR1, TMBIM6, ETF1, PLEKHF2, TCTA, SNX5, TIMM10B, HNRNPU, PLEKHF1, SLC12A9, HIGD1A, SNRPC, AURKB, LDHB, RAN, RAB1B, HINT1, RPS27L, TM2D1,
RPL28, CCZ1, M6PR, HSPB8, ITPA, HADHA, WSB1, SCAP, GRSF1, SCO2, ASNSD1, RETREG2, FBLN2, QARS, YEATS2, RGL2, PRRC2B, CD9, NOSTRIN, EDF1, KLF10, RPL3, KRT18, HLA-B, DGKZ,
METRN, EMC6, LYPLA2, GGH, ZDHHC16, TRIM28, DCTN6, ATP5F1E, TAF1D, AP5M1, PLCB3, ARFGAP1, IDH3A, H3-3B, CFL2, KMT2E, GNB2, SPAG7, COX5B, TMEM62, GDI1, TLCD3A, ETFB, CFL1, CD74,
COL3A1, ARHGEF5, PLP2, CLIC4, GAPDH, BAZ2B, DGCR2, SNX4, CTNNA1, MIA2, CBX6, EIF3I, THAP4, MTFMT, MRPL24, COMT, SERINC1, POLR2L, CNIH4, TMED9, HSP90B1, LSM10, RNF44, POLD2, ATP6V0C,
KAT2A, AAR2, MRPL13, TG, TNFRSF11B, ZGPAT, CTNNB1, H3-3A, IFI35, TSC22D1, ATP5F1D, OXSR1, COL1A1, DAZAP1, DNAJC1, CDK2, LHPP, RPL7A, PAX8, YWHAZ, SEPHS1, TUBB4B, GPD1L, SDC4, CCN2,
TXNDC17, YIPF2, CPPED1, LPXN, PSMD10, PSMG2, RPS17, UFD1, HBS1L, GCA, URM1, PDIA4, DNAJA1, GPR137, UQCR11, PSMG1, ADNP, NR1H2, SERPINE2, UBD, SEC61G, LPCAT4, UFM1, UCP2, TXNDC5,
SDHC, PSMB10, SLC25A15, LRP11, PEBP1, PSMB8, GGNBP2, C6orf136, HEXB, TFF3, PPHLN1, ACSL5, SLC12A4, PIGT, UNC13B, PSMD13, COL9A3, IGFBP5, TARDBP, UBE2L3, PFN1, SF3B4, PBXIP1, CIRBP, HMGN1,
THRA, UBE2J1, CREBRF, TMEM205, TBC1D13, SLC35A4, OCIAD1, DEK, SLC26A7, CALCOCO2, GCLM, GUSB, GDF15, SCD, TRAPPC2, RPL13A, NSDHL, TBCA, HYPK, SHARPIN, DPP4, IFITM3, UBE2E3, MAP3K11, NDUFS8,
CLTA, ACSL4, ACTG1, DDX39B, SLC25A11, URGCP, CDC20, TMEM9B, GPI, AXL, API5, NAPRT, KGD4, EIF2D, SLC39A11, LONRF1, MYC, RB1, TUBA1B, ATP5MF, TFRC, FRG1, DCTPP1, DECR1, CHI3L1,
CHMP2A, PSME1, CDK4, CAPG, MRPL23, GKAP1, UBA1, TSPAN1, LYRM1, SCLY, PIK3IP1, VDAC2, UBE2D4, ATF3, ZNF622, S100A13, SOD3, CLIC1, AKR1C2, NHERF1, GPC3, FTL, IGHMBP2, PNMA1, PRCC,
PDCD2, LSM4, EVA1A, DPH2, MRPL38, DUOX2, PON2, OAS1, ATP5F1B, AKIP1, TUBA1C, TMSB4X, LYPLAL1, PPIA, MIMS2, MLEC, JUN, MBNL1, EIF3D, LAMA3, HIBCH, WDR45, WDFY1, EPHB2, NACA,
NISCH, SNRNP200, SF3A2, MRI1, CLPP, PPIB, RAB10, FLNB, LGALS1, C11ORF48, CAPN1, SULT1A3, CETN2, SNRPG, ITFG1, INPPL1, RPS20, PDLIM4, UPK3B, ACP1, WDR12, EFHD2, RPL23, SARS1, GLIPR1,
PRPF3, RRBP1, RAD17, CTCF, FOSB, PSMD9, PGAP2, CREG1, YAP1, CORO1A, COX6C, IGBP1, ATP2A2, LIMK2, APEX1, IPO9, FLII, AGL, MRPS22, CALR, ALDH2, ARF4, PSMD2, SLC5A6, ARPC2,
CTSC, RCN3, RPS2, MYH14, ARL6IP5, RBPJ, RPL21, RNF220, DNAJB11, MCL1, MYL6, PSMA2, CD59, UBE2V2, RPL13, DYNLRB1, EIF2S3, NXT1, SAT2, MCEE, MRPS34, KCNQ1, ARG2, JOSD2, ANXA4,
ZNF639, TMEM183A, FMOD, S100A14, OSBPL2, THRAP3, IRF2BP1, DAP3, TRAPPC11, MANF, RCC1L, ISG15, PCBP2, PCIF1, CHLSN, RPL15, UPF1, TMEM165, CLDN3, RFC4, PGLS, PPP5C, DDT, NDUFC2, ZNF212,
EEF1G, TBK1, SUMO1, KPNA2, EDC3, UNC119, CIAPIN1, CREB3, SORD, EXD2, LGALS4, UTP14C, RPP25L, CLTB, NET1, PJA2, MAPK14, PABPC1, TMEM187, RAP1A, HNRNPM, NXF1, SIVA1, FBL, TIMP3,
NDUFB7, METTL2B, DTX4, POLR2K, SPMIP4, TJP1, MEMO1, NOSIP, G6PC3, TXNDC11, EEFSEC, NDUFA12, XRN2, ARMC10, RPS28, BCS1L, GPX2, DUSP1, PEX19, PCBP4, ERLEC1, BAX, ADGRF5, ATP6AP2, TRMT112,
POLR1D, COXFA4L3, BZW2, TOMM7, RPL17, SAFB, NBPF3, COMMD1, RPS4X, ITPK1, FBN1, CHCHD2, PTK2, TSC22D4, MLF2, CSNK1G2, DYNC2LI1, HNRNPDL, VRK2, HCFC1R1, LCN2, LAMTOR5, CEP85, RPL41, YWHAQ,
MRPS24, TMEM101, YWHAH, PHKG2, STK25, MGST1, GSPT1, RPSA, SSR2, RPL10, PLEKHJ1, HEBP2, PLAGL2, NME7, ADCY4, NDUFC1, CPE, EPS15, PHB1, MTHFD1, RPL27A, FKBP9, ITGAE, PRPF39, MAP1LC3A,
PABPN1, B4GALT1, TMED10, UTP15, POGK, IMP3, TIMM8B, IL10RB, HLA-DPB1, LRTOMT, GTF3C2, PRR15L, RAP2C, PPA1, TXNIP, NPC2, HNRNPA2B1, NOP53, LONP1, SLC44A1, ADORA1, LENG1, LTAP1, KLF16, TOMM20,
BCL2L2, GNL3L, CILK1, ATM, UQCRB, PSMB1, ST13, AKAP9, CMPK1, HSPA5, SYF2, COL6A3, CDK5RAP2, UBXN1, GCC1, JPT1, SQOR, PUDP, GLYR1, TSPAN3, EIF4A2, BAIAP2L2, CEP41, RPL37A, TWF2,
NENF, RPLP2, NECTIN2, MRPS28, CPT2, SCCPDH, FGFR2, EWSR1, MRPL22, ATF5, RBM26, SRC, XRCC5, TSPO, ENO2, ATP5PF, CDKN2A, RCBTB2, LGALS3BP, ANXA1, CIAO2A, VPS16, POMGNT2, ATP6AP1, OS9,
ZNF141, CALM2, PHF10, GEMIN7, LSM5, PSAP, EIF2A, RPS7, SFTPB, EIF1, SMAD4, MAP4K3, GTF2F1, RTF2, HAX1, DAG1, RPS3, ATP5PD, AGTR1, GSTP1, TRA2B, FXR1, TARBP1, SPG21, RPL27,
AHSA1, TUFM, H1-0, SNRNP40, CDK6, CBY1, NUCB1, RTP4, MARCHF2, TYK2, RNPS1, TRAM1, THOC7, DNAJC15, NAGK, RPL32, PSMA6, REEP1, NAP1L1, ECM1, TGFBI, CAPN10, GOLM1, NQO1, BCL2,
UBE2F, SLC25A5, NDUFA10, CNOT6, UAP1, CTSH, ATP1B1, PRMT7, S100A16, LYPLA1, MRPL48, UQCRC1, SLC11A2, RPF1, XRCC6, CYSTM1, PIH1D1, SPR, RPL34, SMIM3, NEK11, RAI14, ROMO1, NRBP1, GNL3,
VPS29, GTF2E2, PPP4C, AMOTL2, RPS27, PIGO, DCAF8, PTPA, RBM42, TSC1, SPARC, PRDX6, FAT1, EFNA4, HNMT, PTMA, MYH9, MRGBP, LSG1, SSRP1, GCDH, CCDC28A, WRAP53, PNP, COX7C,
TCF25, CBFB, ELOB, ZRANB2, TMEM208, CD24P4, ERGIC3, RPL36A, PIGH, ASB9, TASOR, GHITM, IRF3, TCEAL8, RFC1, PRPF38A, NFAT5, DDX50, DUSP22, CD46, BTF3, CYFIP2, TMEM132A, CUEDC2, MRPL51,
LAPTM4B, RAPGEFL1, PPP2CB, DYNLL1, ALDOA, MPPED2, UBA52, MRPL15, TIPE1, TLN1, PLEKHA4, FHIT, PARL, FOXA2, RANBP1, ENPP2, ACSL3, SQSTM1, BCR, ATP5PB, EIF3B, PRPS2, NARS1, DSTN, RPL24,
ODC1, MAGED1, PAQR8, PTGES3, IGFBP3, RBPMS, BBS1, UBP1, POLR2G, SSB, TPRKB, GPX3, VDAC1, BTN3A3, PSMB6, PSMC6, TMEM176B, COX8A, GMPR2, SELENOP, TSC2, MAP1LC3B, ZFR, LAMTOR2, TRAPPC12,
RBM23, RANBP2, SYAP1, TSPAN8, TRPC4AP, FBXL3, RPLP0, SEPTIN9, PLSCR3, HSPB1, CTSD, NFE2L2, PRDX4, SSR1, RPS16, LGMN, CLSTN1, COX4I1, ACAA1, SRRM2, FLOT1, TSEN34, CEBPA, SRSF10, RRM1,
TMSB10, CHTOP, ST3GAL5, TSHR, PUSL1, HSPD1, HUWE1, KAT5, CITED2, RRAGA, DHX8, YPEL5, THRB, IFITM1, MFGE8, NIT2, ARPC4, TMEM126A, RBM8A, ACP2, APOD, TMEM69, MBOAT7, FTH1, CARS2,
KRT8, TXN, PIP4P1, GPR160, ERBB2, EIF4EBP1, DIO1, B2M, PDXK, RAD9A, RAB7A, RAB5IF, RPN2, FKBP2, SEPTIN2, RBM39, CTSK, ABCB7, PNPO, PDCD6IP, AKAP17A, NDUFS5, EIF4E, PCED1A, NDUFA13,
NR3C2, TCIM, APEH, HSPBP1, CCS, CANT1, CITED1, WDR4, CHMP6, SLC43A3, RPS24, NME3, EVA1B, SSH3, TYMS, FNBP4, PLOD1, PTCH1, MRFAP1, ZNG1A, CASC3, NUDT2, IDUA, CCN1, GOLGA3,
SNX1, RPS27A, DYNC1LI1, MED25, NDFIP1, RBBP7, IDH3B, TSN, HAUS4, IGFBP7, RPS23, RPN1, RBBP9, PPIH, PAQR4, TPM3, SACM1L, DDX3X, ALDOC, JAG1, PPP1R15A, HYOU1, S100A4, CDC16, C1QC,
MRPL34, RPL9, HGS, CGGBP1, ENG, EVPL, RPS19, SSR4, SPINT2, EIF2S2, TMEM141, FASTKD2, SSBP1, FAM13A, POLR2C, CRELD2, KDELR2, TSG101, MTG2, HNRNPA0, GABARAP, ZCCHC9, NCOR2, RPL30, ENY2,
NDUFB11, ZNF706, NT5C3A, CDT1, CDKN1B, COPS6, TOP1, PTOV1, SNRPA1, EPHX1, OPHN1, FLOT2, NUDT1, HDAC2, INF2, EIF4G2, CLDND1, FAF2, DDX20, OSTC, TMED3, AAMP, TNFRSF10B, CBX1, STOM,
MICU1, MAPK13, COL11A1, RNH1, RXRB, SOX4, SLC17A9, IFI6, MMS19, PCNA, KTI12, IPO5, PES1, ELOVL1, CCT5, SUPT5H, RAP1B, MRNIP, EEF1D, EPN2, RPL6, HMGN2, CYB561D2, TAPBP, SNX7,
MAT2A, COL1A2, TRIM33, SYMPK, AKT1S1, ATP5F1C, RPL14, PCK2, HNRNPF, ARPC5, PTK2B, MED14, CNBP, PLEC, BRD2, QDPR, CLN3, SLC4A2, SNX8, DDX5, FAAH, CD63, CERK, IVNS1ABP, EXOSC10,
TSPAN6, LAMB1, NUCKS1, CCDC116, NPDC1, PLPP2, MIIP, LDHA, DYNC1I2, FNBP1L, SRSF2, FHIP1B, RAB5A, MRPL36, ZSCAN31, ETV7, MAPKAPK5, TES, COL5A3, APMAP, TCP1, CXXC1, NDUFB2, TBC1D17, MMP11,
HSPE1, DET1, PIK3C2B, ACTA2, TCEAL4, RPS5, CLDN7, SRSF9, RBMXL1, HLA-DRB1, CPVL, CASP1, PAK6, NR1I2, PTPRM, BAZ2A, DCXR, MAGOH, MAIP1, TM9SF2, FOXP1, SYNCRIP, RPS18, MRPS21, SRSF6,
MAML1, RPS29, UBB, CWF19L1, GBP3, HGD, IRX5, NDUFV1, SRSF3, MAGED2, DNASE1L1, MUS81, PCSK2, SLC16A4, NME2, TOMM34, COPS5, PPP1CB, MSRB2, IL6, TTC38, BCKDK, OGA, NSMCE3, DYNLT3,
SRPK1, ALDH6A1, TCOF1, ERP29, NME1, P4HA2, SNX17, ATP6V1F, ASCC3, FGGY, ARSL, SART1, IER2, NDUFA3, RPL29, RPL38, S100A10, COL5A1, PARP9, EIF3C, ITPRID2, PHLDA2, PCBP1, EPSTI1, VPS26B,
CRABP1, CHCHD3, RPS15A, STRAP, RPS13, SMG1, EIF3E, FAM111A, DENND4B, UBL5, PHF3, UQCRQ, ZNF764, SLC52A2, PYGO2, YTHDF1, PI4KA, ACTB, MAF1, TPD52L2, EMILIN1, COPZ1, RPS15, DNM1, MCRS1,
OVCA2, ANTXR1, TAX1BP1, LPGAT1, SCAND1, VPS26A, CUTA, BAG6, EXT2, FDPS, EIF2AK1, ZFP36L1, EIF4G1, FGL2, USP16, ATP6V0B, ANP32B, NEU1, MECOM, INO80B, FAM3D, RGS16, CTNND1, HLA-F, TSPAN13,
DDAH2, LAMA5, CD14, DNAJB7, MPDU1, PROS1, BORCS6, AHCYL1, NAT10, CTDSPL, ATP5IF1, BEX3, SNX21, LZTR1, PLD3, RAP1GDS1, MPST, ZNF592, TAGLN, OSTF1, FNDC3B, MDH1, ZFAND1, IL13RA1, DAD1,
PRPF6, RUBCNL, GTPBP2, CNN2, NDUFB3, LMAN2, NDRG1, ADRM1, ZC3H7A, HSP90AB1, C1D, NAA10, CXCL1, GTF2I, DHX15, RNF114, ADGRG1, KIT, PUF60, ANXA2, PRR13, LSM7, SND1, EMC7, NECAP2,
FBP1, PYGB, MKLN1, REPIN1, SRRT, HNRNPC, MRPL35, SPTBN5, RABAC1, PSME3IP1, RPL7, PTBP1, UPP1, GNAS, AGPAT2, ZBTB40, TADA3, SNF8, FN1, MAB21L3, BLOC1S1, TAF10, LSM2, SCFD1, NUP93,
YWHAE, CCT3, TTF2, SNRNP70, LTBP2, HNRNPAB, IFT122, LETMD1, PYCR3, PSPH, SPRED1, LAMP1, TUT1, ITM2B, SELENBP1, TECR, SRP14, CLTC, GSTT1, CWC15, GNG5, GPT2, TMEM147, SNU13, CCL20,
MKKS, EIF6, TAP1, VAV3, RYK, GLUD1, UBAP1, VAT1, NNMT, STMN1, GNB1, ZYX, SERPINA1, WASHC3, HM13, RPS11, JTB, METTL3, EIF4A1, YRDC, IGSF1, UPF3B, POLR2B, DNAJC10, MCM3AP,
GLUL, TPD52, RNF11, ABITRAM, TIMP1, SLC4A11, SSU72, FOS, GALNT1, EIF5, TMTC4, PNPLA6, P4HB, ARIH2, ALDH1B1, ADAMTS4, ARHGEF16, ASAH1, RHBDF1, ZNF668, SBDS, ZNF358, UBE2G2, HADH, ACLY,
SARAF, UBE2V1, TMEM185A, EIF3K, NDUFA2, SESN1, EIF4A3, SFN, CCND1, PRSS23, SNURF, UQCC2, SCRN2, CSRP1, RNPEP, F11R, CHMP5, RTRAF, RPLP1, CCT4, BRD7, PSMD7, IARS1, SLC2A4RG, PPP2R5A,
ACAT1, RPL10A, UBE2D2, CCND3, TM4SF1, PPIG, IFNLR1, HSBP1, TPO, B3GALNT1, MKRN2, RACK1, SRP54, ARGLU1, MIF, OAZ2, RBM6, DUT, MAPRE1, RMDN3, RPL35, OGFR, TAF1C, PPP4R1, WARS1,
DUSP6, SPG7, SNRPB, SELENOH, KRT19, CAVIN3, MYO6, FAM162A, PRDM10, PSMB5, ARPC5L, ACADVL, ZNF513, SDHA, KDM4A, TXNDC12, HLA-C, PTEN, NDUFA7, RPS8, SLC9A5, MTARC1, RAB13, PRDX5, AK2,
KIAA1191, RCAN1, SDHAF4, CPSF6, CKS1B, ANXA5, SKP1, UBL3, RPL39, RNF128, RAB14, BACE2, FAU, SLC25A38, AGFG2, CRB3, MACROD1, PDSS2, GSDMD, DNTTIP1, NDUFB8, SH3YL1, FEN1, NEDD8, GRK5,
UQCRFS1, GAK, CRNKL1, CHD4, COA8, RPL26, RBM22, TBC1D15, NSD3, EEF1A1, SYNGR2, NELFE, EBNA1BP2, EPCAM, EIF3M, NOS2, PARK7, LMO2, NIBAN2

Study: PMID:16872506
Link: http://genesigdb.org/genesigdb/signaturedetail.jsp?signatureId=16872506-SuppTable1
